Organism: Schizosaccharomyces pombe
Source: Gene Ontology annotations
Aspect: biological process
Evidence codes: IBA biological aspect of ancestor; IC inferred by curator; IEA electronic annotation; IMP mutant phenotype; ISM sequence model; ISO sequence orthology; ISS sequence or structural similarity

Genes annotated directly (5):
- srp40: involved in, ISM
- rei1 (ribosome biogenesis protein): involved in, ISO
- nup45 (FG-nucleoporin Nup45): involved in, IC PMID:24637836; IEA; IBA
- pom34 (nucleoporin Pom34): involved in, ISS
- nup37 (nucleoporin): involved in, IC PMID:20970342

Genes annotated directly: involved in, IEA (11):
nup120, nup155, nup186, nup189, nup60, nup82, nxt1, nxt2, rsm1, sbp1, spi1

Shown not to apply (1):
- ned1 (lipin, phosphatidate phosphatase Ned1): involved in, IMP PMID:12376568

Further genes annotated to more specific terms (83):
acr1, alm1, bud20, bud23, cbc1, cbc2, crm1, crp79, cut15, dbp5, dss1, elf1, fet5, gle1, gpn2, hba1, hrb1, imp1, iwr1, iws1, kap104, kap109, kap111, kap113, kap114,
kap123, kap95, los1, ltv1, mep33, mex67, mlo1, mog1, msn5, mtr10, nmd3, nmd5, nog1, nog2, nop9, npp106, nsp1, nup107, nup124, nup131, nup132, nup146, nup184, nup211, nup40,
nup44, nup61, nup85, nup97, opi10, pci2, pom152, ppk3, rae1, rna1, rpl101, rpl102, rtp1, sac3, sac32, sal3, sda1, sec13, SPOM_SPAC3F10.16C, SPOM_SPCC23B6.02C, SPOM_SPCC613.08, sus1, syo2, tho1, tho2,
tho3, tho4, tho5, tho7, tif6, uap56, ubi1, ubi2

GO term: nucleocytoplasmic transport
The directed movement of molecules between the nucleus and the cytoplasm.
Identifier: GO:0006913
Parent terms: is a nuclear transport
Child terms with annotated genes: nuclear export (74); import into nucleus (43)
